Gene list: HCC1143 (part 1 of 2)
Species: Homo sapiens
Database: Harmonizome dataset CCLE Cell Line Gene CNV Profiles
Description: disease: primary ductal carcinoma (Cell Line Ontology, CLO_0003630)
Set type: cell line
Association: gene-cell line associations by copy number variation of gene across cell lines
Measurement: copy number variation by microarray

High copy number (1778):
TEX22, CLBA1, KLHL13, NOTCH3, OR7A5, MIR548M, HACL2, TEKTL1, CDCA4, ZNF333, SLC31A1, ZCCHC12, C22orf42, DOCK11, CYP4F22, BRWD3, WDR44, CAMKMT, BRD4, AKAP8L, WIZ, BRF1, NUDT14, HMGN5, CBY3,
OR7A17, MTA1, HECTD4, EPHX3, SLC25A43, PACS2, SYDE1, TENT5D, MIR1470, OR7A10, ADGRE2, OR1I1, JAG2, AKAP8, TBX22, OR7C2, OR7C1, MIR1277, RASAL3, CASP14, PGLYRP2, PLD4, GPR132, NKAP, CYP4F8,
CYP4F3, SLC1A6, AHNAK2, BTBD6, MIR1270, ZNF486, MAPRE1, ZNF826P, ELK2AP, SYT9, OLFML1, OVCH2, CYB5R2, ZNF215, TECRL, CNGA4, C11orf42, FHIP1B, OR52B2, OR52W1, CAVIN3, PPFIBP2, PABPC5, TGIF2LX, CPXCR1,
KLHL4, CHM, ZNF711, POF1B, ABCC13, HSPA13, MIRLET7B, MIR4763, PCBP3, HELB, VESTAR, INF2, ADSS1, SH3BGRL, IL13RA1, MIR4710, C14orf180, TPH2, TRHDE-AS1, ZBTB42, AKT1, TMEM179, SIVA1, CEP170B, ZFC3H1,
THAP2, FAABTP, TBC1D15, RAB21, MRS2P2, LLPH, TMBIM4, IRAK3, SAMSN1, SAMSN1-AS1, BTG3, LINC03147, C21orf91-OT1, LOC388813, CXADR, C21orf91, CHODL, TRHDE, BPIFA2, BPIFB2, BPIFB6, BPIFB3, BPIFB4, RPSAP52, HMGA2,
TMEM244, SENP8, CELF6, PKM, GRAMD2A, PARP6, DSCAM, CFAP410, PFKL, AIRE, DNMT3L, ICOSLG, ARHGAP18, PWP2, GATD3, TRAPPC10, OR56B4, LOC100130992, EBLN1, KRTAP10-3, KRTAP10-2, KRTAP10-1, TSPEAR-AS2, LRRC3, LRRC3-DT,
KRTAP10-8, KRTAP10-5, KRTAP10-4, KRTAP12-1, KRTAP12-2, KRTAP12-3, KRTAP12-4, KRTAP10-9, KRTAP10-11, KRTAP10-7, PICSAR, LINC00163, SSR4P1, KRTAP10-12, UBE2G2, SUMO3, KRTAP10-10, PTTG1IP, PVALEF, PROM2, MRPS5, ZNF514, ZNF2, MAL, TEKT4,
LOC442028, ANKRD20A8P, FAM95A, MYO9A, CT47A7, CT47A4, CT47A3, CT47A2, CT47A1, CT47A9, CT47A8, GLUD2, CT47B1, CT47A6, CT47A5, CT47A12, CT47A11, CT47A10, C20orf144, NECAB3, E2F1, ACTL10, SNTA1, CBFA2T2, TNFRSF13C,
SHISA8, AKAP14, TSPAN8, CTHRC1, SLC25A32, FZD6, DCAF13, MAGT1, ATP7A, ATRX, PGK1, CYSLTR1, FGF16, GPR174, PGAM4, COX7B, TAF9B, P2RY10, ITM2A, MIR4328, MIRLET7BHG, MIRLET7A3, MIR3619, LOC100129027, APOOL,
CSTF2, SATL1, UBE2DNL, PPARA, GRIA3, BPIFA4P, BPIFB1, BPIFA1, BPIFA3, DNMT3B, ABCB7, MAGEE2, MAGEE1, RPA4, PBDC1, TTC3P1, RAP2C, MIR384, RLIM, LIPI, FAM133A, NAP1L3, PRR5-ARHGAP8, ZNF341, NRIP1,
HEXA, POFUT2, LOC642852, DNAJC1, ADARB1, COMMD3, SPAG6, LOC100499489, KRTAP10-6, LINC01547, SLX9, TRPM2, PTF1A, ITGB2, ITGB2-AS1, UMODL1-AS1, ZNF295-AS1, ZBTB21, MSRB2, TRIM43, COL18A1-AS2, COL18A1-AS1, SMIM45, CENPM, SEPTIN3,
RSPO2, TRIM43B, CDK5RAP1, KCTD5, ERVK13-1, MIR3151, BAALC-AS1, OR5P2, PRDM15, C2CD2, C20orf203, LOC149950, COMMD7, SREBF2, BAALC-AS2, ATP6V1C1, LPAR4, RTL3, TSPEAR, SUN5, NOX1, FAHD2A, KCNIP3, XRCC6P5, PCDH19,
SYTL4, TNMD, SRPX2, CAND1, GRIP1, COL6A1, DYRK2, PLAGL2, TSPYL3, POFUT1, KIF3B, RPS6KA6, HDX, POU3F4, CYLC1, RBM11, LOC100129520, LONRF3, ENOX2, ARHGAP36, PABIR2, PLAC1, IGSF1, PHF6, MIR18B,
JPX, MIR450A1, MIR450A2, MIR424, MIR92A2, MIR503, CCDC160, HS6ST2-AS1, MIR450B, LINC00629, MIR106A, MIR374A, MIR374B, MIR363, MIR20B, SLC16A2, MIR421, MIR374C, MBNL3, FRMD7, ACTRT1, NEXMIF, HPRT1, ZCCHC13, STK26,
MIR19B2, MIR545, MIR542, OR13H1, INTS6L, MIR503HG, CHMP4B, RALY, MIR4755, EIF2S2, MIR5680, PCDH11X, DBIL5P2, DCSTAMP, PXMP4, LRP12, MCTS1, C1GALT1C1, CUL4B, COMMD3-BMI1, BMI1, MIR1915, MIR1915HG, ARMC3, SKIDA1,
KLF10, ETDB, PABIR3, MOSPD1, SMIM10, RTL8B, RTL8A, RTL8C, ZNF75D, CT55, SMIM10L2B, SMIM10L2A, ZNF449, EIF3E, COL6A2, MTCL1, RAB12, ANKRD12, NDUFV2, RAB31, PPP4R1, RALBP1, TWSG1, TXNDC2, APCDD1,
NAPG, BAALC, LGR5, OTUD1, ENY2, C10orf67, NUDCD1, NOL4L, ASXL1, PDRG1, AZIN1, MIR548A3, CCM2L, HCK, ZFP92, TSPAN6, GPC4, TFDP3, EIF1B, CYP4F12, LINC00879, TM9SF4, DACH2, ZDHHC15, RPL14,
ENTPD3, ZNF620, ZNF621, ZNF619, ENTPD3-AS1, STAG2, DCAF12L2, XIAP, RAB33A, GPR119, SLC25A14, ZNF280C, RBMX2, IL26, IL22, MIR548AN, LOC643486, USP26, SRD5A1P1, F9, FHL1, LINC00892, ARHGEF6, GPR101, ADGRG4,
CD40LG, MMGT1, ZIC3, SLC9A6, MIR934, MIR504, FGF13-AS1, FGF13, ZNF747, ZNF768, RRM2B, LOC100132215, OTX1, WDPCP, TMEM255A, ZBTB33, RHOXF1, NKAPP1, ATP1B4, SYBU, DPYS, MIR603, LAMP2, LINC00159, NEBL-AS1,
TPX2, MYLK2, FOXS1, TTLL9, DUSP15, MIS18A, MRAP, EVA1C, SNORA80A, URB1-DT, URB1, SOWAHD, RPL39, SNORA69, FAM238C, NKRF, STEEP1, UPF3B, UBE2A, NDUFA1, SEPTIN6, RNF113A, MIR766, SLC25A5-AS1, SLC25A5,
EMC2, LOC100192426, IFNG, LOC399715, VAPA, PIEZO2, KCNMB4, CRIP1, CRIP2, TEDC1, PTPRB, TRHR, XKR7, PRTFDC1, THNSL1, ENKUR, MYO3A, FAM238A, PDSS1, GAD2, APBB1IP, FAM238B, MASTL, YME1L1, ACBD5,
LRRC37A6P, MAGEA1, ZNF275, ABRA, TREX2, HAUS7, NCR3, TNF, LST1, LTB, LTA, FBH1, ANKRD16, IL15RA, ANKRD20A11P, ARL5B, NSUN6, MIR3155B, MIR3155A, RBM17, GDI2, GPR158-AS1, KCNV1, IL2RA, HELZ,
ODF1, DCAF12L1, PRR32, THOC2, TMEM74, PGRMC1, BCORL1, OCRL, APLN, ELF4, XPNPEP2, SMARCA1, AIFM1, SASH3, FIRRE, SAXO6, FTX, ATP11C, SNORD61, BRS3, MAP7D3, VGLL1, HTATSF1, RBMX, RIMS2,
MIR4518, ITGAL, UBR5, EHBP1, HLA-B, HCP5, MICA, CT83, SLC6A14, SLC39A12-AS1, SLC39A12, BCL2L1, NEBL, DDX39B, SNORD84, NFKBIL1, ATP6V1G2-DDX39B, ATP6V1G2, MCCD1, SNORD117, MICB, HCG26, PTPRR, MS4A2, OOSP2,
MS4A3, TCN1, AIF1, APOM, BAG6, SNORA38, PRRC2A, ARHGAP21, TMEM121, PTPRJ, HM13, COX4I2, ID1, MIR3193, MIR548O2, HM13-AS1, MCTS2, MLLT10, MIR4646, LY6G5C, LY6G5B, CSNK2B, GPANK1, C6orf47, LY6G6C,
LY6G6E, LY6G6D, LY6G6F, ABHD16A, CNOT2, RAP1B, SNORA70G, LOC100507250, ABI1, GPC3, PFKFB3, CCKBR, ANKRD26, NSUN3, MIR4675, ZFPM2, CT45A2, ULK4, EIF1B-AS1, MYRIP, SH2D1A, KIAA1210, RAB18, UTP14A, ZDHHC9,
LYZ, LRRC10, MCF2, YEATS4, RAB3IP, CPSF6, CCT2, MIR3913-2, MIR3913-1, MIR1279, BEST3, CT45A6, FRS2, HS6ST2, PTCHD3, ECHDC3, USP6NL, LINC00710, SFTA1P, EBAG9, CELF2-AS2, ASB13, PKHD1L1, AKR1C8, CACNB2,
AKR1C3, LMTK1, SLC35E1, MS4A6A, CALML5, UCN3, CALML3, TUBAL3, NET1, FOLH1, GRHL2, NUP107, ANGPT1, DHFR2, TASOR2, RPP38, RPP38-DT, CTNNB1, WDR35, PPIAP30, MS4A4A, ACBD7, OLAH, UPF2, MINDY3,
PLXDC2, CT45A5, NCALD, LINC00705, CT45A3, MANCR, AKR1E2, CELF2, PROSER2-AS1, PROSER2, AKR1C6P, NUDT5, AKR1C4, MIR4480, PLA2G6, AKR1C1, PIP4K2A, MIR2053, TRIM64C, PTPRM, AKR1C2, MIR3976HG, MIR3976, TMEM200C, SFMBT2,
ATP2B3, SLC35E3, ITIH5, LOC283070, STX19, POTED, LRRC30, OXR1, FAM30A, LAMA1, LINC00668, CT45A1, PHYH, MCM10, UCMA, NMT2, CUBN, AGTR2, FAM171A1, ITGA8, SAGE1, NPC1, ANKRD29, RIOK3, SLC35D4,
OPTN, PRKCQ-AS1, PRKCQ, CDC123, CAMK1D, BAGE, MIR4317, LINC01387, LINC00526, LINC00667, AKAIN1, ZBTB14, EPB41L3, MRC1, ARHGAP28, MIR1265, TRIM49B, TRIM51G, ARL13B, ITIH2, KIN, ATP5F1C, TAF3, GATA3-AS1, CCDC3,
GATA3, PRPF18, BEND7, CDNF, SUV39H2, HSPA14, LOC401134, ST8SIA6-AS1, FANCD2OS, LOC401052, CIDECP1, EMC3, FANCD2, TRDMT1, HACD1, RSU1, MKX, BRPF1, OGG1, CAMK1, TADA3, ARPC4, MTMR14, RMC1, PRRT3-AS1,
CRELD1, PRRT3, CIDEC, JAGN1, IL17RE, ARPC4-TTLL3, TTLL3, RPUSD3, IL17RC, ADAM6, SLC16A7, CPNE9, VIM, MDM2, DCLRE1C, FAM107B, DIAPH2, BAMBI, LINC00837, WAC-AS1, WAC, MPP7, SEPHS1, ODAD2, CPM,
NSL1, TATDN3, FLVCR1-DT, FLVCR1, ANGEL2, VASH2, RSPO4, YWHAH-AS1, MIR3909, TOM1, YWHAH, GNAL, HMGXB4, SMYD2, LAMA3, RPS6KC1, BATF3, NENF, SNORA16B, GARIN4, PACC1, LINC00538, PROX1, PNPO, PRR15L,
SP2, CDK5RAP3, MIR152, COPZ2, ATF3, LRIG3, FRMD4A, RASD2, APOL5, MIR1468, MB, LINC00707, ST8SIA6, L3MBTL4, AP1B1P1, HMOX1, SLC19A1, SLC5A1, ASRGL1, PLS3, UPRT, LAS1L, FRMD8P1, ZC3H12B, CENPF,
PPP2R5A, BAGE4, BAGE2, BAGE3, DISP1, CBX1, NFE2L1, CCDC185, TLR5, SUSD4, LOC440040, UMODL1, MIR664A, SNORA36B, MIR215, MIR194-1, IARS2, RAB3GAP2, AURKAP1, DRG1, EIF4ENIF1, HLX, MTARC1, ASB12, AMER1,
APOL6, LINC02817, RADX, CYTOR, RERE, HUNK, CNPY2, PISD, DUSP10, MEIG1, PIK3IP1, PATZ1, PROS1, LINC00470, BPNT1, SLC30A10, EPRS1, RNU5F-1, PRR14L, DEPDC5, C1orf115, MARK1, SFI1, MTMR8, ZC4H2,
PTPN14, HHIPL2, TAF1A, METTL4, RNF128, TBC1D8B, NDC80, C1QL3, MTARC2, ISX, IL23A, PAN2, APOF, STAT2, CBX3P2, TIMELESS, MIP, SPRYD4, ZFAND3, RBMS2, COQ10A, CS, LINC00226, GLS2, MCM5,
GPIHBP1, EMD, KCTD3, FLNA, SLC66A2, TXNL4A, HSBP1L1, LYPLAL1, STAM, MED26, BROX, FAM177B, MIA3, AIDA, EMILIN2, KCNG2, LYPLAL1-AS1, TGFB2-AS1, GPATCH2, ARHGEF9, TGFB2, MIR3200, SLC35E4, SEC14L6, TCN2,
PES1, DUSP18, GAL3ST1, MIF, MIF-AS1, LOC727896, LPIN2, PTER, ATP5F1B, BAZ2A, SNORD59B, SNORD59A, RNF185, MIR3928, SPATA45, LY6E, LY6S-AS1, RDH16, DLGAP1-AS5, SDR9C7, CCSAP, RRP15, PLA2G3, INPP5J, RBFA,
SEC61A2, CTDP1, SMTN, FOXRED2, TXN2, TTC21B-AS1, LOC100506124, TTC21B, SCN1A, CABP7, UQCR10, FAM106C, LINC00210, TUG1, SH3TC1, NIPSNAP1, SPIN4, SEC14L4, SDC4P, SEC14L3, RBFOX2, SELENOM, SEC14L2, RNF215, MTFP1,
EIF3D, PTGES3, ADCYAP1, NACA, HSD17B6, ADGRB1, TMEM121B, JRK, PYCR3, LYPD2, SLURP1, THEM6, TIGD5, ARC, GML, CYP11B1, PSCA, LOC100288181, LY6K, CYP11B2, LY6E-DT, GSDMD, MIR3199-1, MIR3199-2, PITPNB,
TTC28-AS1, BGN, STAT6, USP32P1, PTP4A3, ZC3H3, MROH5, ITGA9, DHTKD1, SLC2A11, BID, DERL3, BCL2L13, MORC2-AS1, HDHD5, MAFA, HDHD5-AS1, RFPL1S, RFPL1, RHPN1, RHPN1-AS1, ADA2, CECR3, MIR218-2, THOC5,
ABCD3, COLEC12, SALL3, IL17RA, FAM135B, DLGAP1-AS3, ZMAT5, CECR2, MORC2, CCDC144A, TYMS, CLUL1, TYMSOS, NAPRT, C22orf15, VPREB3, ZNF70, CHCHD10, MROH6, ATP6V1E1, EEF1D, CCDC157, KIAA1656, MYEOV, ZNF623,
GFUS, MYOM1, LINC00908, LOC100131655, CACNG2, PRIM1, ASCC2, GPR20, LINC01300, SHMT2, COXFA4L2, PTDSS1, LINC00221, XBP1, CPQ, MN1, LIMK2, LY6H, ZBTB39, ACKR5, TAC3, MYO1A, CSRNP3, NAB2, R3HDM2,
STAC3, NUP50-DT, SSTR3, IL2RB, C1QTNF6, TMPRSS6, NFATC1, LINC00298, GALNT3, GAB4, ATP9B, RAC2, NF2, MIR3198-1, PARD6G-AS1, CHRAC1, DENND3, NRBP2, PUF60, MIR937, SCRIB, RARS1, FBLL1, LINC00051, MIR103A1,
MIR103B1, PANK3, MIR4472-1, PARD6G, ZNF516, TSNARE1, WWC1, LTO1, FGF19, CCND1, LOC339298, SMARCB1, MMP11, USH2A, RGL4, YES1, SMCHD1, SNRPD3, LRRC75B, ZNRF3-AS1, CBLN2, MYL12B, MYL12A, IFT27, PVALB,
ADNP2, ZNF696, ZFP41, GLI4, HSFY1P1, MIR1228, NXPH4, MIR4664, MSN, SACK1H, FBXL5, GALR1, IQANK1, ARHGAP29, CSF2RB, NCF4, NEMP1, LRP1, SLC45A4, KIAA0930, MIR1249, NUP50, CECR7, TOP1MT, RHBDD3,
EMID1, ZNRF3, RABL2B, OSBP2, KCNK9, TRAPPC9, CASTOR1, TBC1D10A, APOL3, EPPK1, AGO2, C1QTNF7, GUCD1, TSHZ1, PTGR3, CSMD3, MINDY2, APOL2, POM121L10P, DEFB115, GGT1, GAS2L1, DEFB116, BCRP3, C22orf31,
LINC00305, LINC01278, SERPINB8, ZNF236, HMSD, SERPINB10, CCDC117, SCX, HSF1, BOP1, HSCB, DGAT1, DLGAP1-AS1, TGIF1, CATSPERQ, SCRT1, CHEK2, LL22NC01-81G9.3, GUSBP11, FBXO15, C18orf63, TIMM21, KREMEN1, CIMIP4, TST,
MPST, MIR3653, SNORD125, AP1B1, RASL10A, EWSR1, KCTD17, LOC400655, MIR661, CCDC166, LINC02878, SERPINB2, CES5AP1, MAPK15, HSP90AB4P, SDC2, ENOSF1, LOC100505817, DEFB122, SLTM, DEFB121, DEFB123, CD226, EXOSC4, OSM,
PHF21B, SHARPIN, MAF1, CYC1, WDR97, LIF, GRINA, GPAA1, PARP10, SPATC1, OPLAH, FAM81A, TMX3, SMIM21, HORMAD2, KCNK2, DEFB124, APOL1, ENTPD6, APOL4, BNIP2, LINC00028, REM1, GCNT3, GTF2A2,
SF3A1, COL18A1, LOC400654, MBP, DEFB118, DEFB119, SLC52A2, FBXL6, CNDP1, ZNF407-AS1, PPAT, PAICS, ARL9, CNDP2, MIR2116, RTTN, SRP72, PPP1R16A, LDHAL6B, ZNF34, ZNF251, SYNDIG1, LRRC24, LRRC14, C8orf82,
ARHGAP39, RECQL4, SLC33A2, ZNF407, GPT, MIR876, IGLL1, CC2D2A, LOC284294, UPK3A, ZDHHC8BP, CYB5A, LOC100505776, PLEC, CPEB2, CPEB2-DT, ZNF707, AASDH, DSEL, FLJ33581, TENM2, VSX1, ALDH1A2, ACSS1, LOC284798,
SIRAL2, SLC39A4, VPS28, FOXB1, CPSF1, MIR939, MIR1234, RNF111, ADCK5, GGTLC1, TONSL, DIPK1C, SOCS6, C8orf33, MROH1, CCNB2, CSNK2A3, CCDC57, HGH1, SLC25A18, ZNF517, RPL8, COMMD5, ZNF7, LOC145783,
PEX26, MIR5011, ZNF250, CETN1, AQP9, UPB1, MYH9, NETO1, SPMAP2L, CST7, APMAP, MYO1E, COL22A1, FOXH1, RIBC2, SMC1B, PYGB, MIR873, ESRRG, MIR4762, RPL23AP82, DOK6, KIFC2, MIR548AV, SERPINB7,
ZNF16, FBLN1, MICAL3, ADORA2A, ADORA2A-AS1, CST2, CST5, CCT8L2, TMED10P1, CDH19, TPTEP1, ZNF252P-AS1, NRG1, TRIO, CSNK1D, ACR, ZNF252P, MIR1272, RBPMS2, GPR158, PIF1, PLEKHO2, XKR3, WNT7B, ASAH2B,
SERPINB5, ADAM10, SERPINB13, SERPINB12, PHLPP1, SERPINB4, TUBA8, ZCCHC2, VPS4B, KDSR, ATXN10, FLJ41941, LINC00898, NCOR1P1, SUSD2, TPTE, GGT5, LOC100128531, CRYBB2, MIR648, REST, POM121L9P, C2CD4A, TNXA, CYP21A1P,
CYP21A2, SLC16A3, C4B, DXO, WHR1, C4B_2, C4A, SKIC2, MIR1236, NELFE, CST9L, MIAT, SERPINB11, CST1, MIR548J, ARHGAP9, MIOX, ADM2, SBF1, TNFRSF11A, LMF2, NCAPH2, DLGAP1, ARSA, A1CF,
LOC730668, CCDC102B, POLR2M, ZFAT-AS1, IGDCC3, RFPL2, SLC5A4, PDCD7, UBAP1L, CLPX, KBTBD13, SPG21, ANKDD1A, PPP6R2, OAZ2, PCLAF, TRIP4, MTMR3, ZNF609, CILP, MIR610, KIF18A, MIR4299, ZFTRAF1, MIR605,
ICE2, FBXW4P1, EFR3A, RELCH, DDT, LOC284933, PRR34-AS1, PRR34, DRICH1, HTR2C, FBXO7, CSTL1, MIR663A, MIR663AHG, CRYBB3, SNORD48, HSPA1B, NEU1, SNORD52, SNHG32, CFB, EHMT2, HSPA1A, SLC44A4, ZBTB12,
C2, TIMP3, DENND6B, NOA1, HSPA1L, LSM2, CEP135, SPINK2, CST11, EXOC1, SHANK3, IGFBP7, POLR2B, CDPF1, CRACD, RNF152, LHFPL7, INHBC, TCF12, LOC644145, CRYBA4, CST13P, TFIP11, SCO2, KIAA1217
